# negative regulation of protein K48-linked ubiquitination

Organism: Mus musculus
Source: Gene Ontology annotations
Aspect: biological process
Evidence codes: ISO sequence orthology; ISS sequence or structural similarity

Any process that stops, prevents or reduces the frequency, rate or extent of K48-linked ubiquitination, a protein ubiquitination process in which a polymer of ubiquitin, formed by linkages between lysine residues at position 48 of the ubiquitin monomers, is added to a protein. K48-linked ubiquitination targets the substrate protein for degradation.

Genes annotated directly (2):
- Ppia (peptidylprolyl isomerase A): involved in, ISS; ISO
- Trim44 (tripartite motif-containing 44): involved in, ISO

Identifier: GO:0061944
Parent terms: is a regulation of protein K48-linked ubiquitination; is a negative regulation of protein polyubiquitination
Regulates: negatively regulates protein K48-linked ubiquitination
